# protein-transporting ATPase activity

Organism: Candida tropicalis MYA-3404
Source: Gene Ontology annotations
Aspect: molecular function
Evidence codes: IEA electronic annotation

Primary active carrier-mediated transport of a protein across a membrane, driven by the hydrolysis of the diphosphate bond of inorganic pyrophosphate, ATP, or another nucleoside triphosphate. The transport protein may or may not be transiently phosphorylated, but the substrate is not phosphorylated.

Genes annotated directly: enables, IEA (5):
- CTRG_05689 (translocon subunit)
- TIM17 (protein transporter)
- TIM23 (protein transporter)
- TIM44 (protein translocase subunit)
- TOM7 (Tom7p)

Identifier: GO:0015450
Synonyms: protein translocase activity
Parent terms: is a transmembrane protein transporter activity; is a ATPase-coupled transmembrane transporter activity
